Disease: continuous electrocardiogram sinus bradycardia (finding)
Species: Homo sapiens
Database: DisGeNET, all sources
UMLS: C2108107
Class: Finding

Score 0.1 to 0.3 (20):
ANK2 CALM1 CALM2 CAV3 KCNE1 KCNH2 KCNJ5 KCNQ1 SCN4B SCN5A SCN10A SNTA1 NOS1AP KCNE2 HCN4 AKAP9 TRDN POPDC1 TNNI3K PRKAG2
